Set: ML-1
Species: Homo sapiens
Database: Harmonizome dataset COSMIC Cell Line Gene CNV Profiles
Description: Human acute myeloblastic leukaemia cell line from human peripheral blood. Morphology: Myoblast. (BRENDA Tissue and Enzyme Source Ontology, BTO_0001884)
Set type: cell line
Association: gene-cell line associations by copy number variation of gene across cell lines
Measurement: copy number variation by microarray

High copy number (1):
- SNORD112 (small nucleolar RNA, C/D box 112)

Low copy number (4):
FLJ25758 ADGRE4P OR51A4 ALG1L2
